# ZNF841

Organism: Homo sapiens
Source: miEAA, miRTarBase mature

microRNAs (18):
hsa-miR-4638-5p, hsa-miR-122-5p, hsa-miR-3135b, hsa-miR-1304-3p, hsa-miR-143-5p, hsa-miR-5698, hsa-miR-6890-3p, hsa-miR-4284, hsa-miR-6778-3p, hsa-miR-6499-3p, hsa-miR-1307-3p, hsa-let-7b-5p, hsa-miR-6854-5p, hsa-miR-4430, hsa-miR-3652, hsa-miR-504-3p, hsa-miR-6741-3p, hsa-miR-2276-3p
